# parturition failure

Organism: Mus musculus
Source: Mouse Genome Informatics, Mammalian Phenotype annotations of single-gene genotypes

the process of labor and delivery in female animals does not initiate or complete

Genes whose perturbation gives this phenotype (7):
- Antxr2 (anthrax toxin receptor 2): Antxr2<tm1.1Jkit>/Antxr2<tm1.1Jkit> PMID:22529944
- Pla2g4a (phospholipase A2, group IVA (cytosolic, calcium-dependent)): Pla2g4a<tm1Tksh>/Pla2g4a<tm1Tksh> PMID:9403692
- Akr1c18 (aldo-keto reductase family 1, member C18): Akr1c18<tm1Jni>/Akr1c18<tm1Jni> PMID:15471942
- Ptgfr (prostaglandin F receptor): Ptgfr<tm1Sna>/Ptgfr<tm1Sna> PMID:12606450
- Kalrn (kalirin, RhoGEF kinase): Kalrn<tm2.1Npl>/Kalrn<tm2.1Npl> PMID:23116210
- Gadd45a (growth arrest and DNA-damage-inducible 45 alpha): Gadd45a<tm1Ajf>/Gadd45a<tm1Ajf> PMID:10508513
- Kcnn3 (potassium intermediate/small conductance calcium-activated channel, subfamily N, member 3): Kcnn3<tm1Jpad>/Kcnn3<tm1Jpad> PMID:10988076

Identifier: MP:0012010
Synonyms: failure of parturition
Parent terms: is a abnormal parturition
